metanephric mesenchymal cell proliferation involved in metanephros development
Sus scrofa, Gene Ontology annotations

The multiplication or reproduction of cells, resulting in the expansion of a metanephric mesenchymal cell population.

Identifier: GO:0072136
Parent terms: is a kidney mesenchymal cell proliferation; is a cell proliferation involved in metanephros development; part of metanephric mesenchyme development
Aspect: biological process
Evidence codes: IEA electronic annotation; ISS sequence or structural similarity

Genes annotated directly (3):
- BMP7 (bone morphogenetic protein 7): involved in, IEA
- STAT1 (signal transducer and activator of transcription 1): involved in, ISS
- SHH (sonic hedgehog signaling molecule): involved in, IEA
